# STK4 (serine/threonine kinase 4)

Organism: Homo sapiens
Source: KEA3, prePPI library
Content: binding partners predicted by PrePPI

Interacting proteins (989):
PRKG2 CDK5R1 ILK MAP3K7 CAMK1D TEAD4 PTK6 GRK1 SLK SBK2 H2AX CAMK2A GABARAP STAT2 STYK1 STK4 PTK2 STRN3 SPECC1 VHL SMURF1 CCNB1 CAB39 CDC37 LMTK1
GRK2 PLCG2 CHEK1 NEK9 ARHGEF18 RYK CSK MAP4K5 STRIP1 TSSK4 APC CUL3 NEK6 STK17B DKK1 PTPN11 RHOA DDR2 DRAXIN FLT1 SPECC1L PPP2CA MAP2K2 EPB41L5 HIPK2
SNX13 YWHAB CCNY PELI1 SOX17 PRKX EEF1A2 ACTB PRDX2 CCNE1 POMK PRKD2 FZD5 LYN LMTK2 TSSK3 CLK4 ADNP PKMYT1 PRPF40A GRK6 SIAH1 SGK3 INPP5D TBL1X
TNIK CAMK1G TP53 IQGAP1 TRIM28 GRK4 PAK3 CAP1 DAB2 DAPK1 STAT5A NEK8 YWHAQ GRB10 MAP3K8 CDC42SE1 VAV1 CCNA2 CDK3 DVL3 SKIL NUMBL PSKH2 NBN PBK
FUBP1 TRAF3 PDPK1 PAK5 ITK MAP3K11 TASOR2 COPG1 PAK6 INPPL1 SAMD9 ERN2 ARHGEF1 VRK2 KPNB1 ROCK2 PRKCE TLK2 DDX3X PDK3 AXIN2 CAD XPO6 STK35 FCHSD2
CILK1 RPS6KB1 PAK1 RHOC CERT1 MCM4 HSPA8 PTK2B CCT7 DIAPH1 SUPT6H CUL5 APCDD1 EIF2S1 AGGF1 COPB1 ATM MRE11 IPO5 JAK3 PLK3 THAP12 CD74 STK25 DVL1P1
FEM1C RPS6KA4 ARHGAP1 BTK VAV3 NEDD4 MAST2 TNKS2 YWHAG PRKAR1B SNW1 MLKL CCDC88A SOCS6 EEF1D TAFAZZIN SIK1 SMAD7 STK16 DAXX ANXA1 PRKAA1 MAP3K21 SLA2 FER
RPS6KA3 SETD2 CBL LATS1 MAP3K12 TESK2 MDM2 PHGDH MASTL SOCS2 RSPO1 HSP90AA1 PHLDA3 ACVR1 NEK4 GLS HGS STRADA ARHGAP18 CTR9 IBTK WDR33 PSKH1 SFRP2 TGFB1
STRN DMPK CCNYL1 RNASEL NLRP12 BMX CLK3 RASSF1 IGF1R SRSF11 PAN3 ITGB2 DYRK3 WEE2 WEE1 ADCYAP1 ROCK1 UNC5A EPHB1 NAPG DRG1 PPP1R12A SIRT1 PINK1 CDKL4
MAPK9 INPP5J CAMK4 ELAVL1 R3HDM1 IRAK1 KRAS RPS6KA2 ULK1 APP CELSR1 EPHB2 CREBBP BRCA1 PSEN1 PARVB DBNL MAPK6 KSR2 YWHAE BRAP WNT5A STRADB HSP90B1 VAV2
NEK10 SH3GLB2 UBB REPS1 EGFR GNA12 CAMKK2 CDK4 WWTR1 CYLD PIAS4 SHC1 MBP CAB39L FBXW4 IL6 FGD2 FCMR MAPK8 OFD1 VRK3 CSNK1G3 KRIT1 EIF2AK1 MSH2
DAG1 ARF4 MYH9 CAPRIN1 RASSF6 RIPK3 CSNK1E TRPM7 WDR11 BCL2 HSPA9 HMGB1 DAAM1 ACAP1 RIOK2 TARS1 FYB1 EZR MAP1LC3A SCYL3 ANKRD44 CDKL5 MKNK1 EEA1 IPO7
CSNK2A2 BLK SRC U2AF1 TLE4 DKK4 ARRB2 JUN TUBA4A MAPKAPK5 CDC42BPG PIAS1 RIOK1 CASP8 NMT2 RXRA PHKG2 RPS18 NLK CAMK2B MAP3K3 CSNK2A3 STK33 ULK4 RPS6KB2
PIK3C2A MCM3 CHUK TCF7L2 COA1 RBBP4 CSNK2A1 MTOR EZH2 NUCLEOLIN TEAD1 EP300 MAP2K7 NFKBIA ATL1 FGFR2 FZD10 PHKG1 MAP3K1 RNF6 BRD7 ELF1 RAB8A PRKCI TNK1
STK31 AURKA PARP1 IQGAP2 KIF2A HSP90AB1 CDC42BPA TAB2 ACTBL2 FOXK1 ERBB3 PIGR SFPQ DHX9 CRKL TRIM24 TUBB1 MSH6 GAPDH MOB1A RIPK2 GALNT1 ULK3 STK26 ANAPC4
CAMKMT MAPK3 NEK2 MAP4K2 MCCC1 PPP1R2 PLK2 RTN4 CDC42BPB RANBP2 NAA15 ERBB2 PAK2 PXK NUMB DCLK2 EPHA7 UBR2 HDAC1 MAP3K9 CTNND1 MAP2K5 CSNK1A1 GNA13 CAMKV
PRKD3 UHMK1 CAMKK1 FBXO11 MAMDC2 TRAF6 HDLBP H2BC21 STT3B DENND5A LMTK3 MAP3K19 MOB1B EIF3CL GIN1 STK38 MAP2K1 STAT3 RPS6KA6 ACVR1B PRKAB1 STAT1 PLEK FRK CDK6
PRKCQ PTPN22 PIK3CA SIAH2 CDK16 KIT CTTNBP2NL CRK LRP5 ERC1 KALRN CDK17 TEAD3 CDC42SE2 STK36 NEK11 DNAJA1 TLE1 PDGFRB ITGA4 KDR BBS2 ACAP2 AMHR2 EIF2AK3
MAP3K14 GRB14 CDK14 FLT3 CALML5 PRKG1 HMGXB4 LCN1 ARF1 DAPK2 TUBA1A LRP6 ERBB4 PRKACB SF3B1 STK32B RHOQ TP53BP2 WWC1 RPS6KC1 BUB1B CD28 IRAK4 PPP1R16B SNRK
EPHB3 AFG2B IRS2 COPA SMC3 GRK3 CLK2 NRBP1 AGAP1 NCOR1 TSC2 NF1 TTBK2 JUP LDB1 PPP2R5A CAND1 SOD2 CLK1 NEK3 HUWE1 EIF2AK2 AXIN1 VASP CFLAR
MAPK1 RPL27A PIM2 YES1 KAT2B RASSF4 BDKRB2 INSRR ACVR1C FYN PPP3R1 AURKB VAPB CISH PRKCA ZMYND8 SBK1 STK10 MAP3K6 FOXO1 MAK PIM1 FKBP1A LEF1 PSMD10
NFKBID MOB4 TRIB1 MYLK PRKCD ABI1 BMPR1A CBLB HHEX PRKD1 GNAI2 PIM3 DKK2 FLG CCND3 XPO1 MYCBP2 SGMS1 MAP3K5 SON ABI2 PYGO2 TNKS CSRP2 TBL1XR1
CCNT2 RIPK1 ATXN1 ANKRD28 PROP1 MIF PKN3 STK3 NKTR RAPH1 RAPGEF2 SENP2 RAD50 SRP54 SRPK2 ANP32B HNRNPA2B1 PLK4 PRKDC DYRK1A SAV1 TRIB2 LCK CDK5 EMD
CCNT1 WNT5B SOCS4 RBM5 CHD8 PDGFRA MCM7 PRKAR2B KAT6A TNK2 RPS6KA5 TGFBR1 IFNG MAP1B CDK8 MAP2K6 TRIO MLXIPL SMNDC1 CDK11A FOXO3 MAP3K13 TYK2 TEAD2 MAST4
SOX2 USP33 HIPK1 STK32A MAPKAPK3 CSNK2B LRP1 UBE2B DYRK1B DCLK1 NHERF1 MAPK14 DYRK4 CDK11B RPS6KA1 PRKACG ALK BRAF MARK2 VCP CDK10 MEX3B SQSTM1 MED12 TLK1
RPS20 AKT2 RBM25 HSPA2 MDFI TNRC6B RANGAP1 RAF1 ACTR3 TGFBR2 HCLS1 PRKCG NUAK2 ROR1 FBXW7 TP53RK CTNNB1 SOCS3 PRP4K NKX2-5 CSNK1A1L ACVR2A CALR SGK1 PARD6B
MBD2 GRK5 DCAF7 STK11 SLX4IP PAFAH1B1 CEP43 RIOK3 MTF2 SLMAP AURKC CD44 SMCHD1 TSSK2 EPHA4 BRSK2 NF2 MCCC2 LATS2 CSNK1G2 SMAD4 GTF2B IL2RG TAF1 SCYL1
MAP3K2 CDK9 TCF7 JAK1 CDK12 TOP2B SOCS1 GSK3B JCHAIN ULK2 DOCK7 AAK1 AKT1 TAOK2 ABL2 ATP7A POU5F1 MAPK11 WNK1 PRDX1 SPTAN1 JAK2 PHIP LIMK2 MAPK7
MAP3K4 SYK FBXW11 PIK3R4 VAPA SMAD1 MAP1S WWOX CNKSR3 BTRC HSPB1 RET COBL GABARAPL1 TSSK1B MAPK8IP3 RSF1 SUMO2 TEC MAP3K15 CCT3 LRRK2 KIDINS220 MAP1LC3B CSNK1D
WNK2 PIH1D1 MELK YAP1 STAT4 CDC7 PKM SMAD2 MTHFD1 CDKL3 FKBP15 RPS4X IKBKE CCND2 NCK1 FES MCC SNX5 BARX1 MAPK15 SMAP2 OTUD7B YWHAZ TGM3 HCK
GRK7 TUBB4B ROR2 SCYL2 NUAK1 CDK2 STAT5B SIK3 STK24 SRPK1 GAK ACACA LIMK1 PPP2R1A CAMK1 TAX1BP3 CAMK2D PABPC1 MAPKAPK2 P4HA2 GSK3A BMPR1B PPP2R5E SRSF1 NAA50
HSPA4 GABPB1 ERN1 PRKAA2 TSSK6 NCCRP1 GALNT3 ARHGEF2 CKAP5 FGFR3 HSPA1L RICTOR HSPA5 SOS1 PTPRC PKN2 ARL6 TUBA1C RASSF5 CREB1 CTNNBIP1 S100A13 CELSR2 IKBKB ZEB2
VRK1 OXSR1 SMAD3 DYRK2 PLK1 PRKCH IRAK2 CSNK1G1 FEN1 TAOK1 FGR CASP3 LYPLA1 MAP4K4 GSC PDPK2P RBPJ SIN3A DAPP1 LEMD3 CDKL1 GRB2 NEK1 YWHAH SFN
RHOH CNKSR1 SRSF7 WNT11 INSR MESD MAST3 ANKRD10 GNB1 CDK13 UBASH3A DUSP9 NOTCH1 THRAP3 SFRP1 IRS1 CALU ITCH NFKB1 FKBP5 CSE1L HBP1 PPFIA4 TXK GSPT1
AKAP13 MAP3K10 VPS8 ANKRD17 IL6ST NTRK3 INVS GALNT2 CDKL2 MACF1 MAPRE1 PINX1 MARK4 STRN4 EPPK1 STK40 FRZB TRIB3 SIK2 FUT8 TCP1 CUL1 MATK CIT MAP2K4
EPHB6 RASA1 DKK3 MAP4K1 XRCC5 STK38L CAMK2G GNAI3 MARK3 GIT2 ZRSR2 WDR48 PRKCZ PTBP1 WASHC2A PEAK1 CCND1 HNF1A CDK19 EIF3B KIF2C MADD MYO3A SNX6 RSKR
STK17A SOX7 ALB IRAK3 PTPN1 PTEN HIPK4 CLTC CUL4A STK32C TAOK3 DDX5 LRRK1 CELF2 FOXL1 CHEK2 PAK4 HECTD1 RASSF3 PRKACA MAP4K3 GTF2I KIF3A CASK RPS3
TBK1 CDK7 FGFR1OP2 MAP2K3 SOCS7 ZRANB1 DIPK1A RAD23B MAST1 BMPR2 AKT3 H1-2 PRKCB CCDC88C ZAP70 ABL1 MORC3 MKNK2 CDK1 FGFR1 RPL4 UBN1 DENND1B DVL1 MAP3K20
CBY1 SIX3 GLI3 DGKZ SOCS5 PFDN5 PRKAR2A FN1 HIPK3 CUTC LECT2 OGA DVL2 SMG1 MARK1 BARD1 NEK7 MIER1 CSN1S1 ADRB2 XRCC6 SS18 RASSF2 PKN1 MINK1
PIAS2 WNT4 CAV1 MESP1 FERMT2 ZBTB33 CCT8 DAPK3 PPM1A TBCK FGF9 DISC1 BCR SNRNP200
